Organism: Mus musculus
Source: Gene Ontology annotations
Aspect: biological process
Evidence codes: IDA direct assay; IEA electronic annotation; IGI genetic interaction; IMP mutant phenotype; ISO sequence orthology; ISS sequence or structural similarity

Genes annotated directly (14):
- Adk (adenosine kinase): involved in, ISO
- Bad (BCL2-associated agonist of cell death): involved in, IMP PMID:18223655
- Bglap (bone gamma carboxyglutamate protein): involved in, IMP PMID:17693256; IMP PMID:20655470; IMP PMID:20655471
- Bglap2 (bone gamma-carboxyglutamate protein 2): acts upstream of or within, IMP PMID:17693256 | involved in, IMP PMID:20655470; IMP PMID:20655471
- Ccn3 (cellular communication network factor 3): involved in, IDA PMID:23705021
- Igfbp3 (insulin-like growth factor binding protein 3): acts upstream of or within, IGI with Igfbp4 (occurs in islets of Langerhans) PMID:16675541; IGI with Igfbp5 (occurs in islets of Langerhans) PMID:16675541 | involved in, IEA
- Igfbp4 (insulin-like growth factor binding protein 4): acts upstream of or within, IGI with Igfbp3 (occurs in islets of Langerhans) PMID:16675541; IGI with Igfbp5 (occurs in islets of Langerhans) PMID:16675541
- Igfbp5 (insulin-like growth factor binding protein 5): acts upstream of or within, IGI with Igfbp3 (occurs in islets of Langerhans) PMID:16675541; IGI with Igfbp4 (occurs in islets of Langerhans) PMID:16675541 | involved in, IEA
- Nkx6-1 (NK6 homeobox 1): involved in, ISS; ISO; IEA
- Serpinb1a (serine (or cysteine) peptidase inhibitor, clade B, member 1a): involved in, IDA PMID:26701651; ISO
- Serpinb1b (serine (or cysteine) peptidase inhibitor, clade B, member 1b): involved in, ISO
- Serpinb1c (serine (or cysteine) peptidase inhibitor, clade B, member 1c): involved in, ISO
- Sidt2 (SID1 transmembrane family, member 2): acts upstream of or within, IMP PMID:23776622
- Tcf19 (transcription factor 19): acts upstream of or within, IMP PMID:23860123

Shown not to apply (1):
- Angptl8 (angiopoietin-like 8): involved in, IDA PMID:24353178; IMP PMID:25417115

GO term: type B pancreatic cell proliferation
The multiplication or reproduction of pancreatic B cells, resulting in the expansion of an pancreatic B cell population. Pancreatic B cell are cells of the pancreas that secrete insulin.
Identifier: GO:0044342
Synonyms: pancreatic B cell proliferation; pancreatic beta cell proliferation
Parent terms: is a epithelial cell proliferation
